Gene list: glycoprotein catabolic process (GO:0006516)
Species: Drosophila melanogaster
Database: FlyEnrichr library GO Biological Process GeneRIF
Set type: genes linked to the term through PubMed papers that mention both

Genes (15):
PGRP-LB, Sac1, Wnt6, kug, sdk, mav, Yif1, shg, Tace, rst, fra, Ret, Nlg3, spen, Gfrl
